# normal cellular nickel level

Organism: Schizosaccharomyces pombe
Source: PomBase single-locus phenotype annotations

A cell phenotype observed in the vegetative growth phase of the life cycle in which the amount of nickel ion measured in a cell is normal (i.e. indistinguishable from wild type).

Genes whose perturbation gives this phenotype (4):
- zhf1 (ER zinc importer, CDF family, Zhf1): zhf1delta (deletion, Substance quantification) PMID:18637840
- zip2 (zinc transporter): zip2delta (deletion, Substance quantification) PMID:18637840
- zip3 (ZIP zinc transporter 1): zip3delta (deletion, Substance quantification) PMID:18637840
- zrt1 (high-affinity Zn(2+) transporter Zrt1): zrt1delta (deletion, Substance quantification) PMID:18637840

Identifier: FYPO:0001542
Synonyms: normal cellular nickel ion level; normal cellular nickel level during vegetative growth
Parent terms: is a normal level of substance in cell during vegetative growth
